306 min post first-cleavage Ce
Caenorhabditis elegans, WormBase development annotations

The time period encompassing the 306th minute post first cleavage at 20 Centigrade with respect to Sulston's lineage tree.

Identifier: WBls:0000417
Parent terms: is a occurrent; is a C. elegans life stage occurring during enclosing embryo; part of enclosing embryo Ce

Genes expressed at this stage: WBPaper00040986 (72):
ceh-32, egl-5, tlp-1, madf-10, C50F7.5, tbx-9, ceh-6, attf-4, mir-57, rad-54.L2, F21D5.9, ttx-3, sma-9, die-1, gadr-1, ceh-43, lin-26, nhr-68, lin-32, R144.3, pal-1, sdz-28, mab-5, nhr-69, ges-1,
eef-1A.1, tbx-11, lin-11, pbrm-1, eor-1, rbm-26, ceh-16, swsn-7, F16B12.6, elt-6, nhr-25, tps-2, dpy-31, lin-39, pgp-3, saeg-2, pros-1, glp-1, lsy-27, egl-27, myrf-2, unc-130, zip-8, T22C8.3, alr-1,
vab-7, ceh-21, nfyb-1, elt-1, nhr-23, dsl-1, cdc-5L, tbx-8, nhr-171, C25D7.10, ama-1, nhr-49, moe-3, cnd-1, cep-1, sup-37, B0310.2, dhhc-10, fkh-4, pha-4, ceh-41, mnm-2
